LRWD1 (leucine rich repeats and WD repeat domain containing 1)
Homo sapiens, TransmiR v3, ChIP-seq

Level 2: binding at a promoter supported by high-throughput data (1):
hsa-mir-4485
